GO term: prolactin secretion
Species: Xenopus laevis
Database: Gene Ontology annotations
Description: The regulated release of prolactin, a peptide hormone that stimulates lactation, from secretory granules in the anterior pituitary.
Identifier: GO:0070459
Parent terms: is a protein secretion; is a peptide hormone secretion
Aspect: biological process
Evidence codes: ISS sequence or structural similarity

Genes annotated directly (1):
- vip.L (vasoactive intestinal peptide L homeolog): acts upstream of or within, ISS
